SRSF1 (serine and arginine rich splicing factor 1)
Homo sapiens, LncTarD

Positively regulated targets (1):
- NEAT1 (nuclear paraspeckle assembly transcript 1): Malignant glioma, cancer progression(+); PMID 31200124

Negatively regulated targets (1):
- MALAT1 (metastasis associated lung adenocarcinoma transcript 1): Liver cancer, transcriptional regulation, cell motility(-);cell growth(-); PMID 24468535
